cfa-miR-8846
Canis lupus familiaris, miRDB v6.0

Method: targets predicted by MirTarget, scored from 50 to 100; a score above 80 is most likely real

Predicted targets, score 80 to 90 (53):
- AAK1 (AP2 associated kinase 1)
- ABLIM3 (actin binding LIM protein family member 3)
- AKAP6 (A-kinase anchoring protein 6)
- ANKRD34C (ankyrin repeat domain 34C)
- ARHGAP26 (Rho GTPase activating protein 26)
- ARRB1 (arrestin beta 1)
- C1H19orf47 (chromosome 1 C19orf47 homolog)
- CPNE8 (copine 8)
- CTBP2 (C-terminal binding protein 2)
- CYP7A1 (cytochrome P450 family 7 subfamily A member 1)
- DDT (D-dopachrome tautomerase)
- DMPK (DM1 protein kinase)
- EDEM3 (ER degradation enhancing alpha-mannosidase like protein 3)
- ENTPD6 (ectonucleoside triphosphate diphosphohydrolase 6)
- FAM168A (family with sequence similarity 168 member A)
- FAM89A (family with sequence similarity 89 member A)
- FUT1 (fucosyltransferase 1)
- GRWD1 (glutamate rich WD repeat containing 1)
- HOOK1 (hook microtubule tethering protein 1)
- HR (HR lysine demethylase and nuclear receptor corepressor)
- IFNGR2 (interferon gamma receptor 2)
- INPP4B (inositol polyphosphate-4-phosphatase type II B)
- MAN1A2 (mannosidase alpha class 1A member 2)
- MC5R (melanocortin 5 receptor)
- MMP14 (matrix metallopeptidase 14)
- MTCL2 (microtubule crosslinking factor 2)
- MYD88 (MYD88 innate immune signal transduction adaptor)
- NDUFA2 (NADH:ubiquinone oxidoreductase subunit A2)
- OXR1 (oxidation resistance 1)
- PA2G4 (proliferation-associated 2G4)
- PIK3CA (phosphatidylinositol-4,5-bisphosphate 3-kinase catalytic subunit alpha)
- PPL (periplakin)
- PPP3R2 (protein phosphatase 3 regulatory subunit B, beta)
- RABL3 (RAB, member of RAS oncogene family like 3)
- RBM12 (RNA binding motif protein 12)
- RBM42 (RNA binding motif protein 42)
- SESN2 (sestrin 2)
- SIRPA (signal regulatory protein alpha)
- SMARCD1 (SWI/SNF related, matrix associated, actin dependent regulator of chromatin, subfamily d, member 1)
- SND1 (staphylococcal nuclease and tudor domain containing 1)
- SSH1 (slingshot protein phosphatase 1)
- STIM1 (stromal interaction molecule 1)
- SZRD1 (SUZ RNA binding domain containing 1)
- TCF15 (transcription factor 15)
- TECR (trans-2,3-enoyl-CoA reductase)
- TMEM106B (transmembrane protein 106B)
- UBR1 (ubiquitin protein ligase E3 component n-recognin 1)
- VPS37D (VPS37D subunit of ESCRT-I)
- WARS2 (tryptophanyl tRNA synthetase 2, mitochondrial)
- XKR7 (XK related 7)
- ZBTB47 (zinc finger and BTB domain containing 47)
- ZDHHC9 (zinc finger DHHC-type palmitoyltransferase 9)
- ZNF280D (zinc finger protein 280D)

Predicted targets, score 90 to 100 (10):
CHMP4C ERGIC2 FGR KAT2A NPTX2 NT5C1A SMG6 TMEM164 VAPA WDR76

Transcript models since retired from RefSeq, score 80 or more (99):
- XM_003434754
- XM_003435066
- XM_003640062
- XM_005615756
- XM_005615757
- XM_005615758
- XM_005615759
- XM_005616428
- XM_005616429
- XM_005616566
- XM_005616568
- XM_005616569
- XM_005617683
- XM_005619241
- XM_005619378
- XM_005619379
- XM_005621010
- XM_005624174
- XM_005625153
- XM_005625154
- XM_005625155
- XM_005625156
- XM_005626214
- XM_005628562
- XM_005632813
- XM_005633482
- XM_005633483
- XM_005633491
- XM_005633525
- XM_005633526
- XM_005633528
- XM_005633529
- XM_005633576
- XM_005637889
- XM_005638841
- XM_005638842
- XM_005638843
- XM_005638953
- XM_005638955
- XM_005641339
- XM_005641340
- XM_005641341
- XM_005641342
- XM_005641343
- XM_005641668
- XM_014106858
- XM_014106957
- XM_014106991
- XM_014106992
- XM_014107924
- XM_014108094
- XM_014108886
- XM_014108890
- XM_014108891
- XM_014109382
- XM_014109459
- XM_014109463
- XM_014109794
- XM_014109916
- XM_014109918
- XM_014109921
- XM_014110031
- XM_014110681
- XM_014111315
- XM_014111319
- XM_014111602
- XM_014111603
- XM_014111840
- XM_014111841
- XM_014111889
- XM_014113062
- XM_014113076
- XM_014114307
- XM_014115137
- XM_014115138
- XM_014115139
- XM_014115140
- XM_014115835
- XM_014115836
- XM_014116479
- XM_014116842
- XM_014116843
- XM_014116847
- XM_014116957
- XM_014117839
- XM_014119513
- XM_014119688
- XM_014121642
- XM_014121643
- XM_014122619
- XM_014122621
- XM_541626
- XM_545655
- XM_546269
- XM_546303
- XM_546342
- XM_549041
- XM_845032
- XM_849522
